Pcd18 neuroblast
Drosophila melanogaster, Alliance of Genome Resources curated wild-type expression

Neuroblast 18 of the dorsal central protocerebrum.

Identifier: FBbt:00005995
Parent terms: is a dorsal central protocerebral neuroblast

Genes expressed here (1):
- tll (tailless): (embryonic stage 11, in situ reporter) PMID:12835380; (embryonic stage 10, in situ reporter) PMID:12835380
